# dipyrromethane cofactor

Organism: Homo sapiens
Source: DSigDB
Evidence: text mining of abstracts

Genes named with it (1):
- HMBS (hydroxymethylbilane synthase): PMID 23908040, 23908040, 23908040, 23519422, 23519422, 23519422
